GO term: negative regulation of intralumenal vesicle formation
Species: Macaca mulatta
Database: Gene Ontology annotations
Description: Any process that stops, prevents or reduces the frequency, rate or extent of intralumenal vesicle formation.
Identifier: GO:1905366
Synonyms: down regulation of endosome membrane budding; down regulation of intralumenal vesicle formation; down-regulation of endosome membrane budding; down-regulation of intralumenal vesicle formation; downregulation of endosome membrane budding; downregulation of intralumenal vesicle formation
Parent terms: is a negative regulation of transport; is a negative regulation of endosome organization; is a regulation of intralumenal vesicle formation
Regulates: negatively regulates intralumenal vesicle formation
Aspect: biological process
Evidence codes: IEA electronic annotation

Genes annotated directly (1):
- PRKN (parkin RBR E3 ubiquitin protein ligase): involved in, IEA
